# regulation of complement-dependent cytotoxicity

Organism: Homo sapiens
Source: Gene Ontology annotations
Aspect: biological process
Evidence codes: IDA direct assay; IEA electronic annotation; IMP mutant phenotype

Any process that modulates the frequency, rate or extent of complement-dependent cytotoxicity.

Genes annotated directly (5):
- CR1 (complement C3b/C4b receptor 1 (Knops blood group)): involved in, IEA
- CFH (complement factor H): acts upstream of or within, IDA PMID:25284781
- CR1L (complement C3b/C4b receptor 1 like): acts upstream of or within, IDA PMID:25284781 | involved in, IEA
- CD55 (CD55 molecule (Cromer blood group)): acts upstream of or within, IDA PMID:25284781
- CD59 (CD59 molecule (CD59 blood group)): acts upstream of or within, IDA PMID:25284781

Shown not to apply (3):
- TGFB2 (transforming growth factor beta 2): involved in, IMP PMID:16034134
- IL11 (interleukin 11): involved in, IMP PMID:16034134
- IL10 (interleukin 10): involved in, IMP PMID:16034134

Further genes annotated to more specific terms (3):
- IL4 (interleukin 4)
- IL13 (interleukin 13)
- CLU (clusterin)

Identifier: GO:1903659
Parent terms: is a regulation of cell killing
Regulates: regulates complement-dependent cytotoxicity
Child terms with annotated genes: negative regulation of complement-dependent cytotoxicity (5)
